molecular function activator activity
Homo sapiens, Gene Ontology annotations

A molecular function regulator that activates or increases the activity of its target via non-covalent binding that does not result in covalent modification to the target.

Identifier: GO:0140677
Parent terms: is a molecular function regulator activity
Child terms with annotated genes: actin severing activator activity (1); ATPase activator activity (27); enzyme activator activity (661); signaling receptor activator activity (571); transcription regulator activator activity (13); transporter activator activity (30)
Aspect: molecular function
Further genes annotated only to more specific terms: 1242
Evidence codes: EXP inferred from experiment; IBA biological aspect of ancestor; IDA direct assay; IEA electronic annotation; IEP expression pattern; IMP mutant phenotype; IPI physical interaction; TAS traceable author statement

Genes annotated directly (27):
- AKT2 (AKT serine/threonine kinase 2): enables, EXP PMID:12517337
- APOC2 (apolipoprotein C2): enables, EXP PMID:15209504
- APP (amyloid beta precursor protein): enables, IEA
- ATP6AP1 (ATPase H+ transporting accessory protein 1): enables, IEA
- AURKA (aurora kinase A): enables, EXP PMID:12237287
- BAG6 (BAG cochaperone 6): enables, IEP PMID:25713138
- CA9 (carbonic anhydrase 9): enables, IDA PMID:29564477
- CACNA1S (calcium voltage-gated channel subunit alpha1 S): enables, EXP PMID:18761102; EXP PMID:21525002
- CAPRIN1 (cell cycle associated protein 1): enables, IDA (part of positive regulation of cytoplasmic stress granule assembly; has input G3BP1; directly positively regulates molecular condensate scaffold activity) PMID:32302570
- CDKN1A (cyclin dependent kinase inhibitor 1A): enables, IMP PMID:17553787
- EPHA2 (EPH receptor A2): enables, EXP PMID:12467573
- HMGA1 (high mobility group AT-hook 1): enables, IMP PMID:21087998
- HTRA1 (HtrA serine peptidase 1): enables, EXP PMID:21297635
- INCENP (inner centromere protein): enables, IPI with AURKB PMID:27332895; IBA
- ITGB6 (integrin subunit beta 6): enables, IEP PMID:11821050
- MAP3K9 (mitogen-activated protein kinase kinase kinase 9): enables, EXP PMID:18714982
- MET (MET proto-oncogene, receptor tyrosine kinase): enables, EXP PMID:21247903
- NEK7 (NIMA related kinase 7): enables, IDA PMID:19941817; IDA (has input NLRP3) PMID:31189953; IDA (has input NLRP3) PMID:36442502; IDA (has input NLRP3; occurs in microtubule organizing center) PMID:39173637; 1 more
- PLCB3 (phospholipase C beta 3): enables, EXP PMID:23377541
- PRNP (prion protein (Kanno blood group)): enables, IEA
- PTK2 (protein tyrosine kinase 2): enables, EXP PMID:12467573
- PTN (pleiotrophin): enables, IPI with ITGB3 PMID:21344482
- PTTG1 (PTTG1 regulator of sister chromatid separation, securin): enables, EXP PMID:15929994
- RAMAC (RNA guanine-7 methyltransferase activating subunit): enables, EXP PMID:27422871
- SKP1 (S-phase kinase associated protein 1): enables, IDA (part of protein K48-linked ubiquitination; occurs in cytoplasm; has input FBXO45; directly positively regulates ubiquitin-like ligase-substrate adaptor activity) PMID:29997255
- THRSP (thyroid hormone responsive): enables, TAS
- TP53 (tumor protein p53): enables, EXP PMID:14759370; EXP PMID:16793543; IPI with TBP PMID:7559631
